2p21 microdeletion syndrome
Homo sapiens, Orphanet rare diseases and associated genes

The 2p21 microdeletion syndrome consists of cystinuria, neonatal seizures, hypotonia, severe growthand developmental delay, facial dysmorphism, and lactic acidemia.

Identifier: ORPHA:163693
Parent terms: is a Hypotonia-cystinuria type 1 syndrome; is a Neurometabolic disease

Associated genes (4):
- CAMKMT (calmodulin-lysine N-methyltransferase): role in the phenotype, PMID:11524703
- PPM1B (protein phosphatase, Mg2+/Mn2+ dependent 1B): role in the phenotype, PMID:11524703
- PREPL (prolyl endopeptidase like): role in the phenotype, PMID:11524703
- SLC3A1 (solute carrier family 3 member 1): role in the phenotype, PMID:11524703
